Organism: Xenopus laevis
Source: Alliance of Genome Resources disease annotations
Evidence codes: IEA electronic annotation

Associated genes (1):
- lrrc56.L (leucine rich repeat containing 56 L homeolog): implicated via orthology, IEA based on LRRC56 (Hsa)

Disease: primary ciliary dyskinesia 39
A primary ciliary dyskinesia characterized by ciliary kinetic defects in some patients, chronic sinopulmonary infections beginning soon after birth and laterality defects in about half of patients that has material basis in homozygous or compound heterozygous mutation in the LRRC56 gene on chromosome 11p15.5.
Identifier: DOID:0111854
Synonyms: CILD39; LRRC56-related condition; primary ciliary dyskinesia 39 with or without situs inversus
Parent terms: is a autosomal recessive disease; is a primary ciliary dyskinesia
